ZNF350 (zinc finger protein 350)
Homo sapiens, ChEA3, ARCHS4 co-expression library

Content: the 300 genes whose expression follows the factor's most closely across public RNA-seq samples

Co-expressed genes (300):
KIR2DL5A, KIR2DL5B, FCHSD2, BLTP3B, TC2N, ZNF670, TCF23, B2M, HDGF, U2AF2, NFE2L1, IZUMO2, GANAB, TMEM116, TRAF7, NACC1, CDC42BPB, SCRN3, USP5, OASL, GNB1, DAZAP2, ZNF713, LMNB2, SREBF2,
PRPF19, ARF3, NELFB, EIF4G1, ZNF616, BAG6, VARS1, TYW5, ARHGAP15, SSRP1, ATXN7L3, PTPA, WIPF3, PRRC2A, TAOK2, FAM228B, ZNF568, METTL14, HDLBP, RHOH, CYP20A1, RAD23B, C5AR2, CARM1, LRRC59,
TRIM28, GCN1, MGAT4B, PRKCSH, NOP9, CATIP, HCAR1, CLUH, NUGGC, PPP5D1P, YWHAG, KIR3DX1, MTND2P14, RNF149, DAB2IP, SCRIB, RHBG, IPO7, INTS1, FAM168B, CLEC2B, PKM, EEF2, HNRNPAB, DVL1,
TCAF2, AP3D1, N4BP2L2, B4GALT2, YBX1, INCENP, TMC2, SGK3, GTF3C1, ATN1, CENPB, KDM5C, RNF125, MLLT1, ABL1, MFN2, FBXL19, ANKRD52, ACTN4, PHF11, ZC3H7B, MINK1, APP, ARSG, KPNB1,
TNPO2, HNRNPUL2, HNRNPL, CHD4, GOLM2P1, SLC30A2, ARAP2, SMG5, NLRP12, FSCN1, MLEC, SND1, SELENOT, UBTF, UBA1, KRTAP29-1, AP2B1, MOGS, BTBD2, CLSTN1, NDUFV2P1, UPF1, POLN, ZNF674, STRC,
MTA1, SLFN12L, ZNF708, CHRM5, H3-3B, PLCG1, SBF1, ELF1, AP1S1, TMEM105, MYO1C, KIF1C, ZIM3, ERF, SCAF1, GYG2P1, MORN3, ZNF512B, MPRIP, INPPL1, EIF3C, DYNLL2, RRN3P1, TCF3, HNRNPUL1,
AK9, RPL21P135, CATSPERG, YKT6, ZNF793, GMFG, ZNF598, SELENOK, LARP1, ZNF716, AMD1P4, IAH1, BCAR1, MPV17L, TPTE2P2, ZNF664, IGHD2OR15-2A, IGHD2OR15-2B, MKRN9P, AKT1, ZNF490, DDB1, ZBTB8B, DAG1, ACLY,
MAZ, IGHD3OR15-3A, IGHD3OR15-3B, IGHD1-1, IGHD1-14, IGHD1-20, IGHD1-26, IGHD1-7, IGHD1OR15-1A, IGHD1OR15-1B, IGHD2-21, IGHD4-11, IGHD4-17, IGHD4-23, IGHD4-4, IGHD4OR15-4A, IGHD4OR15-4B, IGHD5-12, IGHD5-18, IGHD5-24, IGHD5-5, IGHD5OR15-5A, IGHD5OR15-5B, IGHD6-13, IGHD6-19,
IGHD6-25, IGHD6-6, IGHD7-27, IGHVIII-22-2, TRBD1, TRDD1, TRDD2, TRDD3, NMTRS-TGA3-1, TPTE2P3, TRIM60P10Y, ELOCP4, CA5A, CYLD, ZNF774, RNF187, MOGAT3, GIPC1, ACTG1P9, TSPY21P, LHFPL5, ELOCP13, DCTN1, KRTAP5-14P, LZTS2,
ATAD3A, ICMT, SLC27A4, CTNNA1, PKD1L2, SERBP1, CABP4, SENP3, ARHGAP35, UBQLN4, KIFC1, GTF2IP7, GLYR1, YWHAEP2, EIF1, CCL28, EPC1, ZNF385C, TERB1, LSM14B, SERPINH1, MTND3P3, ZC3H12D, HNRNPUL2-BSCL2, TSPY16P,
ACIN1, DAZAP1, CDK16, EIF3B, STMND1, SLC39A10, MAP4, PAAF1, PTPRC, AHCY, PLXNA1, CEACAM22P, SLC26A8, PLCB3, ADGRD2, NDST1, BSG, NPFFR1, NEURL4, FKBP10, TRIM73, ZNF321P, PODNL1, PLA2G4C, PSMD3,
P4HB, USP15, ARFGAP1, HIRA, ATP1A1, CALM3, ELOCP9, UBE2M, BLTP2, SLC39A7, LRRC36, BCAS4, RANGAP1, TMEM184B, ZNF891, ZNF667, RGPD5, PTPN23, TOMM20, ARHGDIB, CDY8P, ZNF675, NOMO2, ELOCP33, NLGN2
